# L-lysine transmembrane transport

Organism: Aspergillus nidulans FGSC A4
Source: Gene Ontology annotations
Aspect: biological process
Evidence codes: IEA electronic annotation

The directed movement of L-lysine across a membrane.

Genes annotated directly (1):
- ANIA_10166 (PQ-loop repeat-containing protein): involved in, IEA

Further genes annotated to more specific terms (2):
ANIA_04477 ANIA_10338

Identifier: GO:1903401
Parent terms: is a L-lysine transport; is a L-alpha-amino acid transmembrane transport
Child terms with annotated genes: L-lysine transmembrane export from vacuole (1); L-lysine transmembrane import into vacuole (1)
